# ZNF660 (zinc finger protein 660)

Organism: Homo sapiens
Source: ChEA3 tissue library, lymphatic
Content: genes co-expressed with the factor in samples of this tissue

Co-expressed genes (300):
ZNF793, ZNF66, AC016712.1, ZKSCAN3, PPP5D1P, SPINK9, ZNF674, CFAP97D1, MS4A10, GPR82, RPS6P20, ARL17B, NOS1, GPALPP1, RAD51B, ZNF7, L2HGDH, ZNF726, CENPC, PCDHA9, ZNF826P, RHBG, SLC60A2, RP11-809N15.3, DDX50P1,
ZNF585A, TMEM78, TSSC2, ZNF100, RP13-93L13.2, RIPPLY3, UQCRHL, ORC6, P2RX5-TAX1BP3, ZNF527, RP11-365F18.3, C2orf68, ESCO1, MTFMT, C2CD3, CCDC122, RP11-16E23.4, ORC4, AC010886.2, ZNF253, GMEB1, C2orf81, TMEM68, ZNF567, ARID4A,
KRABD5, SAG, SLIRP-OT1, RBM22P2, MRPS17P1, ZNF568, PDE6A, PPIAL4G, PAAF1, C9orf85, C17orf75, POU5F1B, AC005281.1, BSND, ZNF492, CFAP107, SLC35E3, MPLKIP, ZNF493, WDR17, ZNF396, ZNF790, TYW5, C4orf36, ATP1B4,
TCEANC2, MPV17L, TERB1, CACNG8, AL354828.1, IARS2P1, HMGB1P39, UTP23, ETF1P2, ANKRD12, PCDHGA8, PCDHA10, RP11-2J18.1, HYPK, QRSL1, RP11-346I3.2, RP1-34L19.1, ZNF714, ARHGAP42P4, NEMF, TRMT10B, RP11-382D8.5, RP11-307A17.2, ACBD7, LRRC57,
TASL, CTD-2179L22.1, IAPP, MOG, RP11-805L22.2, SRRM4, RP11-270M14.1, ZNF669, RP11-454F8.2, SLC28A2, TMEM130, PMCHL1, CCDC158, MTND2P12, TUT4, SP100, RP11-229P13.2, HNRNPA1P54, FAM221A, AFF3, FRRS1L, ARID4B, STAG3L2, AC008850.3, LRAT,
ZNF506, FAM133DP, OR13I1P, ZNF708, WBP2NL, GFRAL, RP11-12J10.3, RP11-503N18.5, EXOG, RP11-339B9.1, CMB9-22P13.1, ATF7IP, LYRM7, AC073065.3, ZNF737, PPIP5K2, MGAT4C, ACTR3C, ANKRD44, ZNF791, ZSCAN12, BCL11A, LRRC69, GRM7, CYSLTR1,
ZNF626, PRR27, CEP135, KCNA7, RNFT2, PPHLN1, EFCAB5, ZNF33A, RP11-449H3.3, MIS18BP1, NCOA3, ZNF268, AC012454.4, POU5F2, OR4F13P, NANOG, OPHN1, PLA2G2C, MEIOC, PXMP4, SLCO1A2, SP110, CDHR4, TRIM72, RP11-102M11.1,
XKR9, ATP2B1, ZNF233, PCDHGA6, BCAS4, FOXL2NB, PCDHB1, RP11-310N16.1, MOGAT3, LINC02898, CNOT4, PSMD10P2, SCAF11, OR7E94P, SANBR, UBXN2A, CTC-479C5.12, YAF2, ZNF321P, CTD-2542C24.2, KCNMB3, ZNF738, ZNF234, ZNG1B, YWHAQP5,
ZNF285, RP11-362F19.2, BEND2, GPR12, KRTAP9-6, CRYBB2P1, CYP4F8, ZNF26, RP11-44D5.1, XXBAC-BCX105G6.12, CCDC144CP, RP11-566K19.12, MBD5, ZNF226, RP11-804M7.1, GPR18, HAP1, RP11-486A14.1, SLC24A2, ZNF333, RP11-111M22.2, METTL21A, RPL21P40, MTND4P30, DNAAF10,
TRA2B, KCNN1, ZNF713, RBM28, LIN28A, NPAP1P3, SLC3A1, ZNF566, RP11-777B9.4, ZNF480, CYP20A1, RP11-208P4.1, FAM133B, DEGS2, ATRX, RAD9B, ZNF619, SPACA9, NHLRC3, CCDC144A, ERICH1, LRTOMT, CNTRL, IZUMO1, HTN3,
RP11-157K17.5, RP11-810D13.1, ZNF556, PDCD10, CIBAR1P2, GIN1, CDC40, RPL39L, PCDHA4, LRRFIP1P1, ASCC1, RP11-380G5.3, ZNF430, AL928654.7, RAD17P2, MGC2752, RPL32P1, OR7E59P, SHPRH, RP11-209M4.1, IGHVII-30-43, ZNF570, DISP2, BPTF, VWA5B1,
NSRP1, ENSAP1, DCLRE1C, AK9, ZBTB8A, RP11-473P24.2, ZNF776, AC141586.5, HMGB1P21, OPA3, TVP23C, KRR1, RPL21P135, SRFBP1, ZNF121, ZNF546, CTC-543D15.1, RP3-340H11.2, AC007906.1, SLC6A20, RP11-586D19.1, WDR33, AC109486.1, ZNF800, HINFP
